# ZNF582 (zinc finger protein 582)

Organism: Homo sapiens
Source: ChEA3 tissue library, endocrine glands
Content: genes co-expressed with the factor in samples of this tissue

Co-expressed genes (300):
PABPC1P8, NUFIP1P1, RP11-395L14.17, AC007899.3, XXBAC-BPG34I8.3, RPSAP27, HNRNPA1P64, MMP21, ALG1L11P, KIR2DP1, ALG1L10P, OR52A4P, RHOXF1P3, AC007618.3, RP4-761I2.5, RP11-182N22.7, ADAM1A, OR4K3, RPL21P112, RP11-38G5.3, VDAC3P1, RPL6P9, RPL7AP57, RP11-489M13.1, KRT18P61,
ATP6V0E1P2, RP5-1174J21.2, RPL31P3, AC097711.1, RPL21P116, RPL31P35, RP11-402L1.12, RPS27P26, RP11-489C13.1, RPL23AP89, RP11-719L21.1, RP11-23B7.4, RP11-93L14.1, SLC9B1P3, RP11-129H15.1, PPIAP10, AC004066.2, RP11-219I21.1, RPA2P3, RP11-734E19.1, PDCL3P1, AC006116.13, GCSHP4, RP11-363I22.3, BTF3P4,
RPL12P19, RP3-455H14.1, SNRPEP5, AC105402.3, RPL37P25, DYNLL1P2, RPL30P5, RPL5P26, RP1-6P5.2, RPS12P23, PKP4P1, SNRPEP3, RBISP2, C1DP5, AC009963.6, PTTG3P, RP1-273G13.2, RPS20P21, HCRTR2, CTB-2L9.1, RP11-54D18.4, RP11-841C19.1, RPL7AP15, SMIM18, RP11-445P17.5,
VPS26AP1, EPCIP, CTC-458A3.1, S100Z, RP11-166N6.3, CROCCP1, TBC1D3JP, RP1-49C23.1, NACAP8, RPL22P22, KIF4B, ZNF807P, ADIPOR1P2, RP11-611O2.2, PHB1P8, NLRP13, RP11-778J16.2, PIGFP1, RP11-3K24.2, KLF3P1, HNRNPDP1, RP11-697H10.1, OR7E125P, RP11-488C13.1, CCT5P2,
OR4A49P, AC010894.4, TMPRSS11A, HMGB2P1, GAPDHP27, RPL23AP47, RPL7L1P8, BTF3P5, VDAC1P2, CIB4, RP11-332O19.2, CTC-463N11.1, RPS26P52, HMGB1P16, NF1P9, RP11-597K23.1, RP11-810D13.1, RP4-566D2.1, CTC-209L16.1, AC002069.5, ATP5PBP3, RPS10P20, RP11-417L14.1, LSM3P2, RPL7P27,
RPL21P2, TEX56P, PDCL3P5, RPL7P46, KB-1247B1.1, CYP4A11, NCAPGP2, RP13-88F20.1, TOX4P1, RPL34P26, ZKSCAN4, EIF4A2P1, GTF2IP23, CTD-3131K8.1, NACAP5, RPL21P65, RP11-744D14.1, ART1, RAD1P1, RPL36AP21, RP11-512F24.1, HMGN2P35, RPL5P20, RP11-54D18.2, RPS20P24,
AC016549.1, PTPRVP, RP11-731J8.1, ATP5MC1P4, PGK2, TOMM20L, IGLV5-52, NAT1, FAM86MP, AC013404.1, RPL7P48, TMSB15A, TROAP, RPS24P6, HMGN2P20, TPT1P6, RPLP1P13, RPRM, RP11-561C5.4, RP4-796I17.5, NANOGP8, UBE2C, RP11-401E9.3, RP5-1052I5.2, CFAP96,
TMA16P1, CDC42P3, RP11-757H14.2, CPO, RP11-713C19.2, RP11-612J15.3, TIMCCP1, GOLGA6L10, RP3-477M7.5, RP11-152C15.1, VSNL1, CTB-134H23.2, CTD-2193P3.1, HNRNPA1P59, RPS3AP4, AMY2A, RP11-51F16.9, RPL23AP20, RPL21P3, RPL12P16, RP3-445O10.1, MTND2P8, SETSIP, RALYL, PSMC1P8,
AC007238.1, ALOX12P1, HSPA8P18, RP11-165N19.2, RPL35P3, RPL13AP23, CFAP73, TMEM14A, RP11-777B9.1, RP11-488L18.1, PPIAP7, BRME1, AP000866.1, AC005795.1, RP11-214N15.5, UBE2T, RPL23P2, PBK, RP11-466F5.9, DNAJA1P2, HMGB2, SLC24A5, HSPA8P4, ATP5PDP2, OSTCP4,
CHADL, AC013429.5, RP11-317N8.4, CACYBPP1, CDK1, RPSAP39, NPM1P41, RPL27AP, NDUFB4P1, IL1R2, HNRNPA1P45, RP11-851M3.1, NDUFB5P1, RP11-754I20.3, CENPA, DPY19L2P4, TRIM60, LDHAP5, HMGN2P31, AC020983.5, MAGEA4, CDKN3, RP11-58A11.2, RP11-341D18.6, CTA-313A17.3,
ARL6IP1P2, ZSCAN32, AC087650.1, ATP5PDP1, RP11-697N18.1, CALM2, SRR, HSPE1P7, MZT1, ZNF501, RP1-190J20.2, HMGB1P11, RP3-382I10.7, PRR9, ZNF415, CDCA3, RP11-20L24.1, CTA-246H3.11, RP11-1036F1.1, CKS1B, KDF1, HOXA4, TMEM26, PRH1-PRR4, RP11-307P22.1,
ZNF98, CAMK2N2, RP11-312J18.3, HPCA, RP11-114H23.3, RPL23AP46, KPNA2, TRMT11, CKAP2, CCNB1, RP5-878I13.1, RUMY1, AC027612.3, PLA2G1B, CHCHD2P6, RP1-81D8.4, PIGF, RPSAP28, RNF216P1, DYNLT2B, RPL12P12, NFU1, CALM2P4, RP11-83J16.3, RPS3AP22
